Organism: Homo sapiens
Source: Probes & Drugs

Targets (8):
- CDK2 (cyclin dependent kinase 2): cellular pActivity 5.85
- CCNH (cyclin H): biochemical pActivity 5.11
- CDK7 (cyclin dependent kinase 7): biochemical pActivity 5.11
- CCNA1 (cyclin A1): cellular pActivity 5.85
- CCNT1 (cyclin T1): biochemical pActivity 6.59
- CDK13 (cyclin dependent kinase 13): covalent
- CDK9 (cyclin dependent kinase 9): biochemical pActivity 6.59
- MNAT1 (MNAT1 component of CDK activating kinase): biochemical pActivity 5.11

Compound: PD170078
